Phenotype: Elevated circulating tumor necrosis factor alpha concentration
Species: Homo sapiens
Database: Human Phenotype Ontology gene annotations
Description: The concentration of tumor necrosis factor alpha in the blood circulation is above the upper limit of normal.
Identifier: HP:6000239
Parent terms: is a Abnormal circulating cytokine concentration

Genes with this phenotype in their diseases (2):
- PSMB9 (proteasome 20S subunit beta 9): proteasome-associated autoinflammatory syndrome 6 (OMIM:620796, 1/2)
- RC3H1 (ring finger and CCCH-type domains 1): hemophagocytic lymphohistiocytosis, familial, 6 (OMIM:618998, 1/1)
